Convulsive status epilepticus
Homo sapiens, Human Phenotype Ontology gene annotations

A type of status epilepticus characterized by a prolonged bilateral tonic-clonic seizure, or repeated bilateral tonic-clonic seizures without recovery between.

Identifier: HP:0032660
Synonyms: Tonic-clonic status epilepticus
Parent terms: is a Bilateral tonic-clonic seizure; is a Status epilepticus with prominent motor symptoms
Child terms with annotated genes: Generalized convulsive status epilepticus (1)

Genes with this phenotype in their diseases (8):
- PCDH19 (protocadherin 19): developmental and epileptic encephalopathy, 9 (OMIM:300088, 1/3)
- PEX5 (peroxisomal biogenesis factor 5): rhizomelic chondrodysplasia punctata type 5 (OMIM:616716, 1/4)
- MAST3 (microtubule associated serine/threonine kinase 3): developmental and epileptic encephalopathy 108 (OMIM:620115, 2/11)
- DEPDC5 (DEP domain containing 5, GATOR1 subcomplex subunit): developmental and epileptic encephalopathy 111 (OMIM:620504, 2/7)
- CACNA1A (calcium voltage-gated channel subunit alpha1 A): developmental and epileptic encephalopathy, 42 (OMIM:617106, 4/5)
- SLC2A1 (solute carrier family 2 member 1): Stomatin-Deficient Cryohydrocytosis with Mental Retardation, Seizures, Cataracts, and Massive Hepatosplenomegaly (OMIM:608885, 1/1)
- VAMP2 (vesicle associated membrane protein 2): neurodevelopmental disorder with hypotonia and autistic features with or without hyperkinetic movements (OMIM:618760, 1/5)
- SYNJ1 (synaptojanin 1): developmental and epileptic encephalopathy, 53 (OMIM:617389, 1/7)

Further genes annotated to more specific terms (1):
- CNTNAP2 (contactin associated protein 2)
